Organism: Macaca mulatta
Source: Gene Ontology annotations
Aspect: molecular function
Evidence codes: IBA biological aspect of ancestor; IEA electronic annotation

Genes annotated directly (2):
- ABCA1 (ATP binding cassette subfamily A member 1): enables, IEA; IBA
- ABCA7 (ATP binding cassette subfamily A member 7): enables, IBA; IEA

Genes annotated directly: enables, IEA (7):
ATP11C ATP8B3 ATP8B1 ATP8A1 ATP8A2 ATP11A ATP11B

GO term: phosphatidylserine floppase activity
Catalysis of the movement of phosphatidylserine from the cytosolic to the exoplasmic leaflet of a membrane, using energy from the hydrolysis of ATP.
Identifier: GO:0090556
Synonyms: phosphatidylserine floppase activity (cytosolic to exoplasmic leaflet)
Parent terms: is a floppase activity
